Organism: Mus musculus
Source: Gene Ontology annotations
Aspect: biological process
Evidence codes: IBA biological aspect of ancestor; IDA direct assay; IEA electronic annotation; IGI genetic interaction; IMP mutant phenotype; TAS traceable author statement

Genes annotated directly (32):
- Ahr (aryl-hydrocarbon receptor): involved in, TAS PMID:15681594; IMP PMID:7732381
- Bak1 (BCL2-antagonist/killer 1): acts upstream of or within, IGI with Bcl2l11 (occurs in bone marrow) PMID:15967824; IMP PMID:16055554
- Bax (BCL2-associated X protein): acts upstream of or within, IGI with Bcl2l11 (occurs in bone marrow) PMID:15967824; IMP PMID:16055554
- Bbip1 (BBSome interacting protein 1): acts upstream of or within, IMP PMID:33426789
- Bbs4 (Bardet-Biedl syndrome 4): acts upstream of or within, IMP PMID:33426789
- Bcl2: acts upstream of or within, IMP PMID:7650488; IMP PMID:8170972
- Bcl2a1a: acts upstream of or within, IDA PMID:12928432
- Bcl2l11 (BCL2 like 11): acts upstream of or within, IGI with Bak1 (occurs in bone marrow) PMID:15967824; IGI with Bax (occurs in bone marrow) PMID:15967824; IMP PMID:16055554; IMP (occurs in spleen) PMID:16270031
- Caml (calcium modulating ligand): involved in, IMP PMID:22351938
- Casp3 (caspase 3): acts upstream of or within, IMP PMID:12970760
- Dock10 (dedicator of cytokinesis 10): involved in, IMP PMID:25729399; IMP PMID:27502165
- Dock11 (dedicator of cytokinesis 11): involved in, IMP PMID:25729399
- Foxp3 (forkhead box P3): acts upstream of or within, IMP PMID:10072494
- Gapt (Grb2-binding adaptor, transmembrane): acts upstream of or within, IMP PMID:18559951 | involved in, IBA
- Ikbkb (inhibitor of kappaB kinase beta): acts upstream of or within, IMP PMID:12235208
- Ikbkg (inhibitor of kappaB kinase gamma): acts upstream of or within, IMP PMID:12235208
- Lyn (Lyn proto-oncogene, Src family tyrosine kinase): involved in, IMP PMID:9252121
- Mef2c (myocyte enhancer factor 2C): involved in, IMP PMID:19211936
- Nckap1l (NCK associated protein 1 like): involved in, IMP PMID:19015308
- Pik3cd (phosphatidylinositol-4,5-bisphosphate 3-kinase catalytic subunit delta): acts upstream of or within, IMP PMID:12235209
- Pirb (paired Ig-like receptor B): acts upstream of or within, IMP PMID:12021780
- Pkn1 (protein kinase N1): acts upstream of or within, IMP PMID:23223530
- Ppp2r3c (protein phosphatase 2, regulatory subunit B'', gamma): acts upstream of or within, IMP PMID:16129705
- Rc3h1 (RING CCCH (C3H) domains 1): acts upstream of or within, IGI with Rc3h2 PMID:23583643 | involved in, IEA
- Rc3h2 (ring finger and CCCH-type zinc finger domains 2): acts upstream of or within, IGI with Rc3h1 PMID:23583643 | involved in, IEA
- Sos1 (SOS Ras/Rac guanine nucleotide exchange factor 1): acts upstream of or within, IGI with Sos2 PMID:24043312 | involved in, IEA
- Sos2 (SOS Ras/Rho guanine nucleotide exchange factor 2): acts upstream of or within, IGI with Sos1 PMID:24043312 | involved in, IEA
- Spns2 (SPNS lysolipid transporter 2, sphingosine-1-phosphate): acts upstream of or within, IMP (occurs in blood) PMID:22406534; IMP (occurs in bone marrow) PMID:22406534; IMP PMID:22664872
- Tnfrsf13b (tumor necrosis factor receptor superfamily, member 13b): acts upstream of or within, IDA PMID:14707116; IMP PMID:15240667 | involved in, IBA
- Tnfrsf13c (tumor necrosis factor receptor superfamily, member 13c): acts upstream of or within, IMP (occurs in spleen) PMID:14557413
- Tnfsf13b (tumor necrosis factor (ligand) superfamily, member 13b): acts upstream of or within, IMP PMID:14557413
- Traf3ip2 (TRAF3 interacting protein 2): involved in, IMP PMID:20543113

Further genes annotated to more specific terms (5):
Abl1, Enpp1, Hif1a, Sh2b2, Tnfaip3

GO term: B cell homeostasis
The process of regulating the proliferation and elimination of B cells such that the total number of B cells within a whole or part of an organism is stable over time in the absence of an outside stimulus.
Identifier: GO:0001782
Synonyms: B lymphocyte homeostasis; B-cell homeostasis; B-lymphocyte homeostasis
Parent terms: is a lymphocyte homeostasis
Child terms with annotated genes: B-1 B cell homeostasis (6)
